# desmosome organization

Organism: Homo sapiens
Source: Harmonizome dataset GO Biological Process Annotations 2023
Set type: biological process
Association: gene-biological process associations from curated gene annotations
Measurement: association by literature curation

A process that is carried out at the cellular level which results in the assembly, arrangement of constituent parts, or disassembly of a desmosome. A desmosome is a patch-like intercellular junction found in vertebrate tissues, consisting of parallel zones of two cell membranes, separated by an space of 25-35 nm, and having dense fibrillar plaques in the subjacent cytoplasm. (Gene Ontology, GO_0002934)

Genes (7):
PKP2, JUP, PKP3, DSG2, SNAI2, DSP, PRKCA

Link: http://amigo.geneontology.org/amigo/term/GO_0002934
